arginine-tRNA ligase activity
Sus scrofa, Gene Ontology annotations

Catalysis of the reaction: ATP + L-arginine + tRNA(Arg) = AMP + diphosphate + L-arginyl-tRNA(Arg).

Identifier: GO:0004814
Synonyms: arginyl-tRNA synthetase activity
Parent terms: is a aminoacyl-tRNA ligase activity
Aspect: molecular function
Evidence codes: IBA biological aspect of ancestor; IEA electronic annotation

Genes annotated directly (3):
- DALRD3 (DALR anticodon binding domain containing 3): enables, IEA
- RARS2 (arginyl-tRNA synthetase 2, mitochondrial): enables, IEA; IBA
- RARS1 (arginyl-tRNA synthetase 1): enables, IEA; IBA
